GATA4 (GATA binding protein 4) (part 8 of 8)
Homo sapiens, GTRD 20.06

Method: at least one ChIP-seq meta-cluster of the factor in the promoter, -1000 to +100 bp from the transcription start site

Bound genes, continued:
SNX14, SNX15, SNX16, SNX17, SNX18, SNX19, SNX19P4, SNX2, SNX21, SNX22, SNX24, SNX25, SNX27, SNX29, SNX29P2, SNX2P1, SNX3, SNX30, SNX30-DT, SNX32, SNX33, SNX4, SNX5, SNX7, SNX8,
SNX9, SOAT1, SOAT2, SOBP, SOCS1, SOCS2, SOCS2-AS1, SOCS3, SOCS3-DT, SOCS4, SOCS5, SOCS5P5, SOCS7, SOD1, SOD2, SON, SORBS1, SORBS2, SORBS2-AS1, SORBS3, SORCS1, SORD, SORD2P, SORL1, SORT1,
SOS1, SOS2, SOWAHB, SOWAHC, SOWAHD, SOX10, SOX12, SOX13, SOX14, SOX2-OT, SOX21, SOX21-AS1, SOX5, SOX6, SOX9, SOX9-AS1, SP1, SP100, SP110, SP2, SP3, SP4, SP5, SP8, SP9,
SPA17, SPACA5, SPACA6, SPACA9, SPAG1, SPAG16, SPAG17, SPAG4, SPAG5, SPAG7, SPAG8, SPAG9, SPAM1, SPARC, SPARCL1, SPART, SPART-AS1, SPAST, SPATA1, SPATA12, SPATA13, SPATA17, SPATA18, SPATA2, SPATA20,
SPATA24, SPATA25, SPATA2L, SPATA31D5P, SPATA31G1, SPATA33, SPATA4, SPATA41, SPATA46, SPATA6, SPATA6L, SPATA7, SPATC1L, SPATS2, SPATS2L, SPC24, SPC25, SPCS1, SPCS2, SPCS3, SPDEF, SPDL1, SPDYA, SPDYC, SPECC1,
SPECC1L, SPECC1L-ADORA2A, SPEF1, SPEF2, SPEG, SPEN, SPESP1, SPG11, SPG21, SPHK1, SPHK2, SPICE1, SPIDR, SPIN1, SPIN2B, SPIN4, SPINDOC, SPINK1, SPINK13, SPINK4, SPINK5, SPINT1, SPINT1-AS1, SPINT2, SPIRE1,
SPIRE2, SPMAP2L, SPMIP3, SPMIP6, SPMIP8, SPNS1, SPNS3, SPOCD1, SPOCK1, SPOCK3, SPON2, SPOP, SPOPL, SPOUT1, SPPL2A, SPPL2B, SPPL3, SPRED1, SPRED2, SPRED3, SPRING1, SPRR2C, SPRR3, SPRR5, SPRY1,
SPRY2, SPRY3, SPRY4, SPRYD3, SPRYD4, SPRYD7, SPSB1, SPSB3, SPSB4, SPTAN1, SPTB, SPTBN1, SPTBN4, SPTBN5, SPTLC1, SPTLC2, SPTSSA, SPTSSB, SPTY2D1, SPX, SQLE, SQLE-DT, SQOR, SQSTM1, SRA1,
SRARP, SRBD1, SRC, SRCAP, SRCAP-AS1, SRD5A1, SRD5A3, SRD5A3-AS1, SREBF1, SREBF2, SREK1, SREK1IP1, SRF, SRFBP1, SRGAP1, SRGAP2, SRGAP2C, SRGAP3, SRGAP3-AS2, SRI, SRM, SRP14, SRP14-DT, SRP19, SRP54,
SRP68, SRP72, SRP72P2, SRP9, SRPK1, SRPK2, SRPRA, SRPX2, SRR, SRRD, SRRM1, SRRM2, SRRM3, SRRM5, SRRT, SRSF1, SRSF10, SRSF11, SRSF12, SRSF2, SRSF3, SRSF4, SRSF5, SRSF6, SRSF7,
SRSF9, SRXN1, SS18, SS18L1, SS18L2, SSB, SSBL3P, SSBP1, SSBP2, SSBP3, SSC4D, SSH1, SSH3, SSNA1, SSPN-AS1, SSR1, SSR1P2, SSR2, SSR3, SSR4, SSR4P1, SSRP1, SSTR1, SSTR5, SSTR5-AS1,
SSU72, SSU72-AS1, SSU72L6, SSUH2, SSX2IP, ST13, ST18, ST20, ST20-MTHFS, ST3GAL1, ST3GAL2, ST3GAL3, ST3GAL5, ST3GAL6, ST6GAL1, ST6GALNAC1, ST6GALNAC2, ST6GALNAC3, ST6GALNAC4, ST6GALNAC6, ST7-OT4, ST7L, ST8SIA1, ST8SIA4, STAB1,
STAB2, STAG1, STAG1-DT, STAG2, STAG3, STAG3L3, STAG3L4, STAG3L5P, STAM, STAM-DT, STAM2, STAMBP, STAP1, STAP2, STAR, STARD10, STARD13, STARD13-AS, STARD3, STARD3NL, STARD4, STARD5, STARD6, STARD7, STARD9,
STAT1, STAT2, STAT3, STAT4-AS1, STAT5A, STAT6, STAU1, STAU2, STAU2-AS1, STC1, STC2, STEAP1, STEAP1B-AS1, STEAP2, STEAP2-AS1, STEAP3, STEEP1, STIL, STIM1, STIM1-AS1, STIM2, STIM2-AS1, STIMATE, STIMATE-MUSTN1, STIP1,
STK10, STK11, STK11IP, STK16, STK17A, STK17B, STK24, STK25, STK3, STK31, STK32A, STK32B, STK32C, STK35, STK36, STK38, STK38L, STK39, STK4, STK4-DT, STK40, STKLD1, STMN1, STMN3, STMP1,
STN1, STOM, STOML1, STOML2, STON1-GTF2A1L, STON2, STOX1, STPG1, STPG2, STRA6, STRADA, STRADB, STRAP, STRBP, STRC, STRIP1, STRN, STRN3, STRN4, STT3A, STT3A-AS1, STT3B, STUM, STX10, STX12,
STX16, STX16-NPEPL1, STX17, STX18, STX18-AS1, STX2, STX3, STX4, STX5, STX5-DT, STX6, STX7, STX8, STXBP1, STXBP2, STXBP3, STXBP4, STXBP5, STXBP5-AS1, STXBP5L, STXBP6, STYK1, STYX, STYXL1, SUB1,
SUCLA2, SUCLA2-AS1, SUCLG1, SUCLG2, SUCLG2-DT, SUCNR1, SUCO, SUDS3, SUFU, SUGCT, SUGCT-AS1, SUGP1, SUGP2, SUGT1, SUGT1-DT, SUGT1P1, SUGT1P3, SUGT1P4-STRA6LP, SUGT1P4-STRA6LP-CCDC180, SULF1, SULF2, SULT1A1, SULT1A2, SULT1B1, SULT1D1P,
SULT2A1, SULT2B1, SULT4A1, SULT6B1, SUMF2, SUMO1, SUMO2, SUN1, SUN2, SUN3, SUOX, SUPT16H, SUPT20H, SUPT3H, SUPT4H1, SUPT5H, SUPT6H, SUPT7L, SUPV3L1, SURF4, SURF6, SUSD1, SUSD3, SUSD4, SUSD6,
SUV39H1, SUV39H2, SUZ12, SV2B, SVBP, SVEP1, SVIL, SVIL-AS1, SVIP, SVOPL, SWAP70, SWI5, SWSAP1, SWT1, SYAP1, SYBU, SYCE2, SYCE3, SYCN, SYCP2, SYCP2L, SYDE2, SYF2, SYMPK, SYNC,
SYNCRIP, SYNE1, SYNE1-AS1, SYNE2, SYNE4, SYNGR2, SYNGR3, SYNGR4, SYNJ1, SYNJ2BP, SYNJ2BP-COX16, SYNM, SYNPO, SYNPO2, SYNPO2L, SYNPO2L-AS1, SYNPR, SYNRG, SYP, SYPL1, SYPL1P1, SYPL2, SYS1, SYT1, SYT10,
SYT12, SYT14, SYT16, SYT2, SYT5, SYT7, SYT8, SYT9-AS1, SYTL1, SYTL2, SYTL3, SYTL5, SYVN1, SZRD1, SZT2, TAAR6, TAB1, TAB2, TAB3, TAC3, TAC4, TACC1, TACC2, TACC3, TACO1,
TACR1, TACR1-AS1, TACR3, TADA1, TADA2A, TADA2B, TADA3, TAF1, TAF10, TAF11, TAF12, TAF13, TAF15, TAF1A, TAF1A-AS1, TAF1B, TAF1C, TAF1D, TAF2, TAF3, TAF4, TAF4B, TAF5, TAF5L, TAF6,
TAF6L, TAF7, TAF8, TAF9, TAF9B, TAF9BP2, TAFA2, TAFA4, TAFAZZIN, TAGAP-AS1, TAGLN, TAGLN2, TAL1, TALDO1, TAMM41, TANC1, TANC2, TANGO2, TANGO6, TANK, TAOK1, TAOK2, TAOK3, TAP2, TAPBP,
TAPT1, TARBP1, TARBP2, TARDBP, TARID, TARS1, TARS2, TARS3, TAS1R1, TAS2R1, TAS2R12P, TAS2R19, TAS2R2, TAS2R7, TAS2R9, TASOR, TASOR2, TASP1, TAT-AS1, TATDN1, TATDN1P1, TATDN2, TATDN3, TAX1BP1, TBC1D1,
TBC1D10A, TBC1D10B, TBC1D12, TBC1D13, TBC1D14, TBC1D15, TBC1D16, TBC1D17, TBC1D19, TBC1D2, TBC1D20, TBC1D22A, TBC1D22B, TBC1D23, TBC1D25, TBC1D2B, TBC1D31, TBC1D32, TBC1D4, TBC1D5, TBC1D8, TBC1D8-AS1, TBC1D8B, TBC1D9, TBC1D9B,
TBCA, TBCB, TBCC, TBCCD1, TBCD, TBCEL, TBCK, TBK1, TBKBP1, TBL1X, TBL1XR1, TBL2, TBL3, TBP, TBPL1, TBR1, TBX10, TBX18, TBX19, TBX20, TBX3, TBX4, TBX5, TBX6, TBXAS1,
TBXT, TC2N, TCAF1, TCAIM, TCAM1P, TCEA1, TCEA2, TCEAL3, TCEAL8, TCEAL9, TCEANC, TCEANC2, TCERG1, TCF12, TCF15, TCF19, TCF24, TCF25, TCF3, TCF4, TCF7, TCF7L1, TCF7L2, TCFL5, TCHP,
TCIM, TCIRG1, TCOF1, TCP1, TCP11L1, TCP11L2, TCTA, TCTN1, TCTN2, TCTN3, TDG, TDH, TDP1, TDP2, TDRD10, TDRD3, TDRD5, TDRD6, TDRD7, TDRKH, TDRKH-AS1, TDRP, TEAD1, TEAD2, TEAD3,
TEAD4, TEC, TECPR1, TECPR2, TECR, TECRL, TECTA, TEDC1, TEDC2, TEF, TEFM, TEK, TEKT1, TEKT3, TELO2, Telomerase-vert, TEN1, TEN1-CDK3, TENM2, TENM3, TENT2, TENT4A, TENT4B, TENT5A, TENT5B,
TENT5C, TEP1, TEPSIN, TERB2, TERC, TERF1, TERF2, TES, TESC, TESK2, TESMIN, TET1, TET2, TEX10, TEX12, TEX14, TEX14BP, TEX15, TEX2, TEX22, TEX26-AS2, TEX261, TEX264, TEX30, TEX38,
TEX41, TEX53, TEX54, TEX9, TF, TFAM, TFAP2A, TFAP4, TFB2M, TFCP2, TFDP1, TFDP2, TFE3, TFEB, TFEC, TFF1, TFG, TFIP11, TFIP11-DT, TFPI, TFPI2, TFPT, TFR2, TFRC, TG,
TGDS, TGFB1, TGFB1I1, TGFB2, TGFB3, TGFBI, TGFBR1, TGFBR2, TGFBR3, TGFBRAP1, TGIF1, TGIF2, TGILR, TGM2, TGM4, TGM5, TGM7, TGOLN2, TGS1, TH2LCRR, THADA, THAP1, THAP10, THAP11, THAP12,
THAP2, THAP3, THAP4, THAP5, THAP6, THAP7, THAP7-AS1, THAP8, THAP9, THAP9-AS1, THBS1, THBS3-AS1, THBS4, THBS4-AS1, THEM4, THEM6, THG1L, THNSL1, THOC1, THOC2, THOC5, THOC6, THOC7, THOC7-AS1, THOP1,
THRA, THRAP3, THRB, THRSP, THSD4, THSD7A, THSD7B, THTPA, THUMPD1, THUMPD2, THUMPD3, THUMPD3-AS1, THY1, THYN1, TIA1, TIAL1, TIAM1, TIAM1-AS1, TIAM2, TICAM1, TICRR, TIE1, TIFA, TIGAR, TIGD1,
TIGD2, TIGD3, TIGD4, TIGD5, TIGD6, TIGD7, TIGIT, TILRLS, TIMCC, TIMELESS, TIMM10, TIMM10B, TIMM13, TIMM17A, TIMM17B, TIMM21, TIMM22, TIMM23B, TIMM23B-AGAP6, TIMM29, TIMM44, TIMM50, TIMM8B, TIMM9, TIMMDC1,
TIMP1, TIMP3, TINAGL1, TINF2, TIPARP, TIPE1, TIPIN, TIPRL, TIRAP, TIRAP-AS1, TJAP1, TJP1, TJP2, TJP3, TK1, TK2, TKFC, TKT, TLCD1, TLCD2, TLCD3B, TLCD4, TLCD5, TLDC2, TLE1,
TLE1-DT, TLE2, TLE3, TLE4, TLE5, TLE6, TLK1, TLK2, TLL1, TLL2, TLN1, TLN2, TLNRD1, TLR1, TLR10, TLR6, TM2D1, TM2D2, TM2D3, TM4SF1, TM4SF1-AS1, TM4SF19-AS1, TM4SF4, TM4SF5, TM6SF1,
TM7SF2, TM7SF3, TM9SF1, TM9SF2, TM9SF3, TM9SF4, TMA16, TMA7, TMA7B, TMBIM1, TMBIM4, TMBIM6, TMC1, TMC2, TMC4, TMC5-AS1, TMC6, TMC7, TMCC1, TMCC2, TMCC3, TMCO1, TMCO2, TMCO4, TMCO5A,
TMCO6, TMED1, TMED10, TMED2, TMED3, TMED4, TMED5, TMED7, TMED7-TICAM2, TMED8, TMED9, TMEFF1, TMEM101, TMEM105, TMEM106A, TMEM106B, TMEM106C, TMEM107, TMEM108, TMEM109-DT, TMEM11, TMEM11-DT, TMEM115, TMEM116, TMEM120B,
TMEM123, TMEM123-DT, TMEM125, TMEM126A, TMEM126B, TMEM127, TMEM128, TMEM129, TMEM131, TMEM131L, TMEM132A, TMEM134, TMEM135, TMEM138, TMEM139, TMEM140, TMEM143, TMEM144, TMEM147, TMEM147-AS1, TMEM14A, TMEM14B, TMEM14B-DT, TMEM14C, TMEM150A,
TMEM150C, TMEM154, TMEM160, TMEM161A, TMEM161B, TMEM161B-DT, TMEM165, TMEM167A, TMEM167B, TMEM169, TMEM17, TMEM170A, TMEM175, TMEM177, TMEM178A, TMEM179, TMEM179B, TMEM18, TMEM182, TMEM183A, TMEM184A, TMEM184C, TMEM186, TMEM187, TMEM191A,
TMEM192, TMEM198, TMEM198B, TMEM200B, TMEM201, TMEM203, TMEM204, TMEM205, TMEM208, TMEM209, TMEM212, TMEM214, TMEM216, TMEM217, TMEM218, TMEM219, TMEM220, TMEM220-AS1, TMEM222, TMEM223, TMEM230, TMEM231, TMEM232, TMEM233, TMEM234,
TMEM237, TMEM238L, TMEM242, TMEM243, TMEM244, TMEM245, TMEM248, TMEM25, TMEM250, TMEM253, TMEM254, TMEM256, TMEM258, TMEM259, TMEM260, TMEM263, TMEM263-DT, TMEM267, TMEM268, TMEM270, TMEM30A-DT, TMEM33, TMEM35B, TMEM38A, TMEM38B,
TMEM39A, TMEM39B, TMEM40, TMEM41A, TMEM41B, TMEM42, TMEM43, TMEM44, TMEM45A, TMEM50A, TMEM50B, TMEM51, TMEM51-AS1, TMEM51-AS2, TMEM52, TMEM52B, TMEM53, TMEM54, TMEM59, TMEM60, TMEM62, TMEM63A, TMEM63B, TMEM63C, TMEM64,
TMEM65, TMEM67, TMEM68, TMEM69, TMEM70, TMEM72, TMEM72-AS1, TMEM79, TMEM80, TMEM82, TMEM86B, TMEM87A, TMEM87B, TMEM88, TMEM8B, TMEM9, TMEM91, TMEM92, TMEM94, TMEM97, TMEM98, TMEM9B, TMF1, TMOD1, TMOD2,
TMOD3, TMPO, TMPOP2, TMPPE, TMPRSS11D, TMPRSS11F, TMPRSS12, TMPRSS13, TMPRSS15, TMPRSS3, TMPRSS4, TMPRSS7, TMSB10, TMSB4X, TMT1A, TMT1B, TMTC1, TMTC2, TMTC3, TMTC4, TMUB1, TMUB2, TMX1, TMX2, TMX2-CTNND1,
TMX3, TMX4, TNC, TNFAIP1, TNFAIP2, TNFAIP3, TNFAIP6, TNFAIP8, TNFRSF10A, TNFRSF10A-DT, TNFRSF10B, TNFRSF10B-AS1, TNFRSF10C, TNFRSF10D, TNFRSF11A, TNFRSF12A, TNFRSF13C, TNFRSF19, TNFRSF1A, TNFRSF1B, TNFRSF21, TNFRSF8, TNFRSF9, TNFSF11, TNFSF12,
TNFSF12-TNFSF13, TNFSF15, TNFSF9, TNIK, TNIP1, TNIP2, TNIP3, TNK1, TNK2, TNKS, TNKS2, TNKS2-DT, TNNC1, TNNC2, TNNI3, TNNI3K, TNNT1, TNNT2, TNPO1, TNPO2, TNPO3, TNRC18, TNRC6A, TNRC6B, TNRC6C,
TNS1, TNS2, TNS2-AS1, TNS3, TNS4, TOB1, TOB1-AS1, TOB2, TOE1, TOGARAM1, TOGARAM2, TOLLIP, TOLLIP-DT, TOM1, TOM1L1, TOM1L2, TOMM20, TOMM20L, TOMM22, TOMM22P4, TOMM34, TOMM40, TOMM40L, TOMM5, TOMM6,
TOMM7, TOMM70, TONSL, TOP1, TOP1MT, TOP2A, TOP2B, TOP3A, TOP3B, TOP6BL, TOPBP1, TOPORS, TOR1A, TOR1AIP1, TOR1AIP2, TOR1B, TOR2A, TOR3A, TOR4A, TOX-DT, TOX2, TOX4, TP53, TP53BP1, TP53BP2,
TP53I13, TP53I3, TP53INP1, TP53INP2, TP53TG1, TP53TG5, TPBG, TPCN1, TPCN2, TPD52, TPD52L1, TPD52L2, TPGS1, TPGS2, TPH1, TPH2, TPI1, TPI1P2, TPK1, TPM1, TPM2, TPM3, TPM3P9, TPM4, TPP1,
TPP2, TPPP, TPR, TPRA1, TPRG1, TPRG1L, TPRKB, TPRN, TPRX1, TPRXL, TPSG1, TPST1, TPT1, TPX2, TRA2A, TRA2B, TRABD-AS1, TRABD2B, TRAC, TRADD, TRAF1, TRAF2, TRAF3, TRAF3IP2-AS1, TRAF3IP3,
TRAF4, TRAF6, TRAF7, TRAFD1, TRAIP, TRAJ1, TRAJ10, TRAJ2, TRAJ20, TRAJ21, TRAJ23, TRAJ25, TRAJ26, TRAJ3, TRAJ32, TRAJ33, TRAJ37, TRAJ50, TRAJ56, TRAJ7, TRAK1, TRAK2, TRAM1, TRAM2, TRAM2-AS1,
TRAP1, TRAPPC1, TRAPPC10, TRAPPC11, TRAPPC12, TRAPPC13, TRAPPC14, TRAPPC2, TRAPPC2B, TRAPPC3, TRAPPC3L, TRAPPC4, TRAPPC5, TRAPPC6A, TRAPPC6B, TRAPPC8, TRAPPC9, TRAT1, TRAV12-1, TRAV12-2, TRAV13-2, TRAV16, TRAV17, TRAV2, TRAV29DV5,
TRAV5, TRAV8-2, TRAV9-2, TRBC2, TRBV11-2, TRBV11-3, TRBV12-2, TRBV12-4, TRBV13, TRBV14, TRBV19, TRBV25-1, TRBV30, TRBV5-7, TRBV6-4, TRBV6-7, TRCR1, TRD-AS1, TRDMT1, TRDN, TRDN-AS1, TREX1, TREX2, TRG-AS1, TRGV9,
TRHDE, TRIAP1, TRIB1, TRIB2, TRIB3, TRIDDENT, TRIM11-AS1, TRIM13, TRIM14, TRIM15, TRIM16, TRIM16L, TRIM2, TRIM22, TRIM23, TRIM24, TRIM25, TRIM26, TRIM27, TRIM28, TRIM29, TRIM3, TRIM32, TRIM33, TRIM34,
TRIM35, TRIM36, TRIM37, TRIM38, TRIM39, TRIM4, TRIM40, TRIM41, TRIM44, TRIM45, TRIM46, TRIM47, TRIM5, TRIM52, TRIM56, TRIM59, TRIM59-IFT80, TRIM6, TRIM62, TRIM63, TRIM64FP, TRIM65, TRIM67, TRIM67-AS1, TRIM68,
TRIM69, TRIM7, TRIM77, TRIM8, TRIM9, TRIML1, TRIML2, TRIO, TRIOBP, TRIP10, TRIP11, TRIP12, TRIP13, TRIP4, TRIP6, TRIQK, TRIR, TRIT1, TRMO, TRMT1, TRMT10A, TRMT10B, TRMT10C, TRMT11, TRMT112,
TRMT112P2, TRMT13, TRMT1L, TRMT2A, TRMT44, TRMT5, TRMT6, TRMT61A, TRMT61B, TRMT9B, TRMU, TRNAU1AP, TRNP1, TRNT1, TROAP, TRPC1, TRPC2, TRPC4, TRPC4AP, TRPC5, TRPC6, TRPC6P5, TRPC7-AS2, TRPM1, TRPM3,
TRPM4, TRPM7, TRPS1, TRPT1, TRPV2, TRPV3, TRUB1, TRUB2, TSACC, TSC1, TSC2, TSC22D1, TSC22D1-AS1, TSC22D2, TSC22D4, TSEN15, TSEN2, TSEN34, TSEN54, TSFM, TSG101, TSGA10, TSHB, TSHR, TSHZ1,
TSHZ2, TSKU, TSKU-AS1, TSLIG1, TSLIG2, TSLIG3B, TSLIG3C, TSN, TSNARE1, TSNAX, TSNAX-DISC1, TSNAX-DT, TSPAN1, TSPAN10, TSPAN11, TSPAN12, TSPAN14, TSPAN15, TSPAN17, TSPAN18, TSPAN2, TSPAN3, TSPAN31, TSPAN33, TSPAN4,
TSPAN5, TSPAN8, TSPEAR, TSPEAR-AS1, TSPO2, TSPOAP1, TSPOAP1-AS1, TSPYL1, TSPYL2, TSPYL4, TSPYL5, TSR1, TSR2, TSR3, TSSC2, TSSC4, TSSK3, TSSK4, TSSK6, TSTD1, TSTD2, TSTD3, TTBK2, TTC1, TTC12,
TTC12-DT, TTC13, TTC14, TTC14-DT, TTC16, TTC17, TTC19, TTC21A, TTC21B, TTC23, TTC23L-AS1, TTC27, TTC28-AS1, TTC29, TTC3, TTC31, TTC32, TTC33, TTC36-AS1, TTC38, TTC39A, TTC39B, TTC39C, TTC39C-AS1, TTC4,
TTC41P, TTC5, TTC6, TTC7A, TTC7B, TTC7B-AS1, TTC8, TTC9C, TTF1, TTF2, TTI1, TTI2, TTK, TTL, TTLL1, TTLL11, TTLL11-IT1, TTLL12, TTLL13, TTLL3, TTLL4, TTLL5, TTLL7, TTN, TTPAL,
TTR, TTTY14, TTYH1, TTYH2, TUBA1A, TUBA1B, TUBA1C, TUBA3FP, TUBA4A, TUBAP10, TUBAP2, TUBB, TUBB2A, TUBB3, TUBB4B, TUBB8, TUBB8P6, TUBB8P7, TUBBP6, TUBD1, TUBE1, TUBG1, TUBG2, TUBGCP2, TUBGCP3,
TUBGCP4, TUBGCP5, TUBGCP6, TUFM, TUFT1, TUG1, TULP3, TULP4, TUSC2, TUSC3, TUT1, TUT4, TUT7, TVP23A, TVP23B, TVP23C, TVP23C-CDRT4, TVP23CP1, TWF1, TWNK, TWSG1, TXK, TXLNA, TXLNB, TXLNG,
TXLNGY, TXN, TXN2, TXNDC11, TXNDC12, TXNDC15, TXNDC16, TXNDC17, TXNDC8, TXNDC9, TXNIP, TXNL1, TXNL4A, TXNL4B, TXNRD1, TXNRD1-AS1, TXNRD2, TXNRD3, TYK2, TYMP, TYMS, TYR, TYRP1, TYSND1, TYW1,
TYW1B, TYW2, TYW3, TYW5, TZMP1, U2SURP, U2SURP-AS1, U47924.2, U62317.1, U62317.3, U8, U91324.1, UACA, UAP1, UAP1L1, UBA1, UBA2, UBA3, UBA5, UBA52, UBA6, UBA6-DT, UBA7, UBAC1, UBAC2,
UBAC2-AS1, UBALD1, UBALD2, UBAP1, UBAP1L, UBAP2, UBAP2L, UBB, UBC, UBE2A, UBE2B, UBE2C, UBE2D1, UBE2D2, UBE2D3, UBE2D4, UBE2E1, UBE2E2, UBE2E2-DT, UBE2E3, UBE2F, UBE2F-SCLY, UBE2FP3, UBE2G1, UBE2G2,
UBE2H, UBE2I, UBE2J1, UBE2J2, UBE2K, UBE2L5, UBE2M, UBE2O, UBE2Q1, UBE2Q2, UBE2Q2P1, UBE2R2, UBE2R2-AS1, UBE2S, UBE2T, UBE2V1, UBE2V1P10, UBE2V1P4, UBE2V2, UBE2Z, UBE3A, UBE3B, UBE3C, UBE3D, UBE4A,
UBE4B, UBFD1, UBIAD1, UBL3, UBL4A, UBL5, UBL5P4, UBL7, UBL7-DT, UBLCP1, UBN1, UBN2, UBOX5, UBP1, UBQLN1, UBQLN1-AS1, UBQLN2, UBQLN4, UBR1, UBR2, UBR3, UBR4, UBR5, UBR7, UBTD1,
UBTD2, UBTF, UBXN1, UBXN10, UBXN11, UBXN2A, UBXN2B, UBXN4, UBXN6, UBXN7, UBXN8, UCHL1, UCHL1-DT, UCHL3, UCHL5, UCK1, UCK2, UCKL1, UCP2, UEVLD, UFC1, UFD1, UFD1-AS1, UFL1, UFM1,
UFSP1, UFSP2, UGCG, UGDH, UGDH-AS1, UGGT1, UGGT2, UGP2, UGT1A6, UGT2A3, UGT2B10, UGT2B7, UGT3A1, UGT3A2, UGT8, UHMK1, UHRF1, UHRF2, UICLM, UIMC1, ULBP1, ULBP2, ULBP3, ULK2, ULK3,
ULK4, UMAD1, UMPS, UNC119, UNC13B, UNC13D, UNC45A, UNC45B, UNC50, UNC5B, UNC5CL, UNC5D, UNC79, UNC93B1, UNG, UNK, UNKL-AS1, UPB1, UPF1, UPF2, UPF3B, UPK1B, UPP1, UPP2, UPP2-IT1,
UPRT, UQCC1, UQCC2, UQCC3, UQCC4, UQCC5, UQCC6, UQCR10, UQCR11, UQCRB, UQCRC1, UQCRC2, UQCRFS1, UQCRFS1-DT, UQCRH, UQCRQ, URB1, URB2, URGCP, URGCP-MRPS24, URI1, URM1, UROD, UROS, USB1,
USE1, USF1, USF2, USF3, USH1G, USO1, USP1, USP10, USP12, USP13, USP14, USP15, USP16, USP19, USP2, USP2-AS1, USP20, USP21, USP22, USP24, USP25, USP28, USP3, USP3-AS1, USP30,
USP31, USP32, USP32P1, USP33, USP34, USP34-DT, USP35, USP36, USP37, USP38, USP39, USP4, USP40, USP41P, USP42, USP43, USP44, USP45, USP47, USP48, USP49, USP5, USP53, USP54, USP6NL,
USP7, USP8, USP9X, USPL1, UST, UTF1, UTP11, UTP14A, UTP15, UTP18, UTP23, UTP25, UTP3, UTP4, UTP6, UTRN, UTS2, UTS2B, UTY, UVRAG, UVSSA, UXS1, UXT, UXT-AS1, VAC14,
VAMP1, VAMP2, VAMP3, VAMP4, VAMP5, VAMP7, VAMP8, VANGL1, VAPA, VAPB, VARS1, VARS2, VASH2, VASN, VASP, VAT1, Vault-3, VAV2, VAV3, VAX1, VAX2, VBP1, VCAM1, VCAN-AS1, VCF1,
VCF2, VCL, VCP, VCPIP1, VCPKMT, VCX3A, VDAC1, VDAC1P13, VDAC2, VDAC3, VDR, VEGFA, VEPH1, VEZF1, VEZT, VGF, VGLL1, VGLL4, VHL, VHRT, VIL1, VILL, VIM, VIM-AS1, VIPAS39,
VIPR1, VIRMA, VIRMA-DT, VIT, VKORC1, VKORC1L1, VLDLR, VLDLR-AS1, VMA12, VMA21, VMA22, VMAC, VMP1, VN1R103P, VN1R18P, VN1R4, VN1R6P, VN2R10P, VNN3P, VOPP1, VPS11, VPS13A, VPS13A-AS1, VPS13B, VPS13B-DT,
VPS13C, VPS13D, VPS16, VPS18, VPS25, VPS26A, VPS26B, VPS26C, VPS28, VPS29, VPS33A, VPS33B, VPS33B-DT, VPS35, VPS35L, VPS36, VPS37A, VPS37B, VPS37C, VPS37D, VPS39, VPS41, VPS45, VPS4B, VPS50,
VPS51, VPS52, VPS53, VPS54, VPS72, VPS8, VPS9D1, VPS9D1-AS1, VRK1, VRK2, VRK3, VRTN, VSIG1, VSIG10, VSIG10L, VSIG2, VSNL1, VSTM2A, VSTM2L, VSTM5, VSX1, VTA1, VTI1A, VTI1B, VTN,
VTRNA1-1, VTRNA1-2, VTRNA1-3, VTRNA2-1, VWA1, VWA3A, VWA3B, VWA5A, VWA5B1, VWA5B2, VWA7, VWA8, VWA8-AS1, VWC2L, VWCE, VWF, WAC, WAPL, WAPL-DT, WARS1, WARS2, WARS2-AS1, WAS, WASF1, WASF2,
WASF3, WASHC2A, WASHC2C, WASHC2FP, WASHC3, WASHC4, WASHC5, WASL, WASL-DT, WBP1, WBP11, WBP2, WBP2NL, WBP4, WDCP, WDFY1, WDFY2, WDFY3, WDHD1, WDPCP, WDR1, WDR11, WDR11-DT, WDR12, WDR13,
WDR17, WDR18, WDR19, WDR20, WDR24, WDR25, WDR26, WDR27, WDR3, WDR31, WDR33, WDR35, WDR35-DT, WDR36, WDR37, WDR4, WDR41, WDR43, WDR44, WDR45, WDR45B, WDR46, WDR47, WDR48, WDR5,
WDR53, WDR53P1, WDR54, WDR55, WDR59, WDR5B, WDR6, WDR62, WDR7, WDR7-OT1, WDR70, WDR70P1, WDR73, WDR74, WDR75, WDR76, WDR77, WDR81, WDR82, WDR83, WDR83OS, WDR87, WDR89, WDR90, WDR93,
WDR97, WDSUB1, WDTC1, WEE1, WEE2-AS1, WFDC1, WFDC2, WFDC3, WFS1, WHAMM, WHAMMP4, WHR1, WHRN, WIPF1, WIPF2, WIPI1, WIPI2, WIZ, WLS, WNK1, WNK2, WNK3, WNT10A, WNT11, WNT2B,
WNT3, WNT4, WNT5A, WNT5A-AS1, WNT5B, WNT9B, WRAP53, WRAP73, WRNIP1, WSB1, WSB2, WSCD1, WT1, WTAP, WTIP, WWC1, WWC2, WWC2-AS1, WWC2-AS2, WWOX, WWP1, WWP1-AS1, WWP2, WWTR1, XAB2,
XBP1, XDH, XIAP, XKR5, XKR6, XKR9, XNDC1N, XPA, XPC, XPNPEP1, XPNPEP3, XPO1, XPO4, XPO5, XPO6, XPO7, XPOT, XPOTP1, XPR1, XRCC1, XRCC2, XRCC3, XRCC4, XRCC5, XRCC6,
XRCC6P3, XRN1, XRN2, XRRA1, XTBD1, XXYLT1, XXYLT1-AS2, XYLB, XYLT1, YAE1, YAE1-DT, YAF2, YAP1, YAP1-DT, YARS1, YBEY, YBX1, YBX1P7, YBX2, YBX3, YDJC, YEATS2, YEATS4, YES1, YIF1A,
YIF1B, YIPF1, YIPF2, YIPF3, YIPF4, YIPF5, YIPF6, YIPF7, YJU2, YJU2B, YKT6, YLPM1, YME1L1, YOD1, YPEL1, YPEL2, YPEL3, YPEL3-DT, YPEL4, YPEL5, YRDC, YTHDC1, YTHDC2, YTHDF1, YTHDF2,
YTHDF3, YWHAB, YWHAE, YWHAG, YWHAH, YWHAQ, YWHAQP9, YWHAZ, YY1, YY1AP1, Y_RNA, Z82244.2, Z83851.1, Z93241.1, Z93930.2, Z93930.3, Z94721.1, Z95114.4, Z97198.1, Z97353.2, Z98749.1, Z99572.1, Z99774.1, Z99943.1, ZACN,
ZAR1L, ZBBX, ZBED11, ZBED3-AS1, ZBED4, ZBED5, ZBED5-AS1, ZBED6, ZBED8, ZBED8L, ZBTB1, ZBTB10, ZBTB11, ZBTB11-AS1, ZBTB12, ZBTB14, ZBTB17, ZBTB18, ZBTB2, ZBTB20, ZBTB20-AS1, ZBTB20-AS4, ZBTB20-AS5, ZBTB21, ZBTB22,
ZBTB24-DT, ZBTB25, ZBTB26, ZBTB3, ZBTB32, ZBTB33, ZBTB34, ZBTB35, ZBTB37, ZBTB38, ZBTB4, ZBTB40, ZBTB41, ZBTB44, ZBTB44-DT, ZBTB45, ZBTB48, ZBTB49, ZBTB5, ZBTB7A, ZBTB7B, ZBTB7C, ZBTB8A, ZBTB8B, ZBTB9,
ZC2HC1A, ZC2HC1B, ZC2HC1C, ZC3H10, ZC3H11A, ZC3H12A, ZC3H12C, ZC3H12D, ZC3H13, ZC3H14, ZC3H15, ZC3H18, ZC3H3, ZC3H4, ZC3H6, ZC3H7A, ZC3H7B, ZC3H8, ZC3HAV1, ZC3HC1, ZC4H2, ZCCHC10, ZCCHC12, ZCCHC14, ZCCHC17,
ZCCHC2, ZCCHC24, ZCCHC3, ZCCHC4, ZCCHC7, ZCCHC8, ZCCHC9, ZCRB1, ZCWPW1, ZCWPW2, ZDHHC1, ZDHHC12, ZDHHC13, ZDHHC14, ZDHHC16, ZDHHC17, ZDHHC18, ZDHHC2, ZDHHC21, ZDHHC22, ZDHHC24, ZDHHC3, ZDHHC4, ZDHHC5, ZDHHC6,
ZDHHC7, ZDHHC8, ZDHHC9, ZEB1, ZEB1-AS1, ZEB2, ZEB2-AS1, ZER1, ZFAND1, ZFAND2A, ZFAND2A-DT, ZFAND2B, ZFAND3, ZFAND3-DT, ZFAND4, ZFAND5, ZFAND6, ZFAS1, ZFAT, ZFHX2, ZFHX3, ZFHX3-AS1, ZFHX4, ZFP14, ZFP30,
ZFP36, ZFP36L1, ZFP36L2, ZFP37, ZFP41, ZFP42, ZFP62, ZFP64, ZFP69, ZFP69B, ZFP82, ZFP90, ZFP91, ZFPL1, ZFPM1, ZFPM1-AS1, ZFPM2, ZFR, ZFR2, ZFTRAF1, ZFX, ZFX-AS1, ZFY, ZFYVE1, ZFYVE16,
ZFYVE19, ZFYVE21, ZFYVE26, ZFYVE27, ZFYVE28, ZFYVE9, ZG16B, ZGPAT, ZGRF1, ZHX1, ZHX1-C8orf76, ZHX2, ZHX3, ZIC1, ZIC2, ZIC3, ZIC4, ZIK1, ZKSCAN1, ZKSCAN2, ZKSCAN2-DT, ZKSCAN4, ZKSCAN5, ZKSCAN8, ZMAT1,
ZMAT2, ZMAT4, ZMAT5, ZMIZ1, ZMIZ1-AS1, ZMIZ2, ZMPSTE24, ZMYM2, ZMYM3, ZMYM5, ZMYM6, ZMYND10, ZMYND11, ZMYND15, ZMYND8, ZNF10, ZNF100, ZNF101, ZNF106, ZNF107, ZNF112, ZNF114, ZNF12, ZNF121, ZNF132,
ZNF133, ZNF134, ZNF136, ZNF138, ZNF14, ZNF140, ZNF141, ZNF142, ZNF143, ZNF143-AS1, ZNF146, ZNF148, ZNF154, ZNF155, ZNF16, ZNF160, ZNF165, ZNF169, ZNF17, ZNF174, ZNF18, ZNF180, ZNF181, ZNF182, ZNF184,
ZNF185, ZNF189, ZNF19, ZNF195, ZNF2, ZNF200, ZNF202, ZNF205, ZNF207, ZNF211, ZNF212, ZNF213, ZNF213-AS1, ZNF214, ZNF217, ZNF219, ZNF22, ZNF22-AS1, ZNF221, ZNF222, ZNF224, ZNF225, ZNF225-AS1, ZNF226, ZNF227,
ZNF229, ZNF23, ZNF230, ZNF230-DT, ZNF232, ZNF232-AS1, ZNF233, ZNF234, ZNF235, ZNF236, ZNF236-DT, ZNF239, ZNF24, ZNF248, ZNF25, ZNF25-DT, ZNF250, ZNF251, ZNF252P, ZNF252P-AS1, ZNF253, ZNF254, ZNF256, ZNF26, ZNF263,
ZNF264, ZNF266, ZNF268, ZNF271P, ZNF273, ZNF274, ZNF276, ZNF276-AS1, ZNF277, ZNF28, ZNF280A, ZNF280B, ZNF280C, ZNF280D, ZNF281, ZNF282, ZNF283, ZNF284, ZNF286A, ZNF286B, ZNF287, ZNF292, ZNF3, ZNF30, ZNF302,
ZNF304, ZNF316, ZNF317, ZNF318, ZNF319, ZNF320, ZNF322, ZNF324, ZNF324B, ZNF326, ZNF329, ZNF331, ZNF335, ZNF337, ZNF337-AS1, ZNF33A, ZNF34, ZNF341, ZNF341-AS1, ZNF343, ZNF345, ZNF346, ZNF35, ZNF350, ZNF354A,
ZNF354B, ZNF354C, ZNF358, ZNF362, ZNF366, ZNF367, ZNF37A, ZNF382, ZNF383, ZNF384, ZNF385A, ZNF385B, ZNF385C, ZNF385D-AS2, ZNF391, ZNF394, ZNF395, ZNF397, ZNF398, ZNF407, ZNF407-AS1, ZNF408, ZNF410, ZNF414, ZNF416,
ZNF417, ZNF419, ZNF420, ZNF423, ZNF425, ZNF426, ZNF426-DT, ZNF428, ZNF43, ZNF430, ZNF431, ZNF432, ZNF433, ZNF436, ZNF436-AS1, ZNF438, ZNF439, ZNF44, ZNF440, ZNF441, ZNF442, ZNF443, ZNF444, ZNF446, ZNF451,
ZNF460, ZNF460-AS1, ZNF461, ZNF462, ZNF473, ZNF474, ZNF474-AS1, ZNF475, ZNF48, ZNF484, ZNF485, ZNF486, ZNF487, ZNF490, ZNF491, ZNF493, ZNF497, ZNF500, ZNF501, ZNF502, ZNF503, ZNF503-AS1, ZNF503-AS2, ZNF507, ZNF510,
ZNF511, ZNF511-PRAP1, ZNF512, ZNF512B, ZNF513, ZNF514, ZNF516-AS1, ZNF517, ZNF518A, ZNF519, ZNF521, ZNF524, ZNF526, ZNF527, ZNF529, ZNF529-AS1, ZNF530, ZNF532, ZNF540, ZNF542P, ZNF543, ZNF546, ZNF547, ZNF548, ZNF550,
ZNF551, ZNF552, ZNF554, ZNF555, ZNF556, ZNF557, ZNF558, ZNF561, ZNF561-AS1, ZNF562, ZNF563, ZNF564, ZNF565, ZNF566, ZNF566-AS1, ZNF567, ZNF568, ZNF569, ZNF56P, ZNF57, ZNF570, ZNF571, ZNF572, ZNF573, ZNF574,
ZNF575, ZNF576, ZNF579, ZNF580, ZNF581, ZNF582, ZNF582-DT, ZNF583, ZNF584, ZNF585A, ZNF585B, ZNF586, ZNF587, ZNF587B, ZNF589, ZNF593, ZNF594, ZNF594-DT, ZNF596, ZNF597, ZNF598, ZNF599, ZNF606, ZNF606-AS1, ZNF607,
ZNF608, ZNF609, ZNF610, ZNF611, ZNF613, ZNF614, ZNF615, ZNF616, ZNF620, ZNF621, ZNF622, ZNF623, ZNF624, ZNF625, ZNF626, ZNF627, ZNF628, ZNF629, ZNF630, ZNF638, ZNF639, ZNF641, ZNF644, ZNF646, ZNF649,
ZNF652, ZNF652-AS1, ZNF653, ZNF654, ZNF66, ZNF660, ZNF664, ZNF668, ZNF669, ZNF670, ZNF670-ZNF695, ZNF671, ZNF672, ZNF674, ZNF674-AS1, ZNF675, ZNF678, ZNF680, ZNF681, ZNF684, ZNF687, ZNF687-AS1, ZNF688, ZNF689, ZNF691,
ZNF691-DT, ZNF692, ZNF692-DT, ZNF695, ZNF696, ZNF697, ZNF700, ZNF701, ZNF703, ZNF704, ZNF705A, ZNF706, ZNF708, ZNF709, ZNF710, ZNF713, ZNF714, ZNF717, ZNF718, ZNF721, ZNF724, ZNF726, ZNF730, ZNF732, ZNF737,
ZNF738, ZNF74, ZNF740, ZNF746, ZNF747, ZNF747-DT, ZNF749, ZNF75A, ZNF76, ZNF761, ZNF763, ZNF764, ZNF765, ZNF766, ZNF767P, ZNF768, ZNF77, ZNF770, ZNF771, ZNF772, ZNF773, ZNF774, ZNF775, ZNF775-AS1, ZNF776,
ZNF778, ZNF778-DT, ZNF780A, ZNF780B, ZNF781, ZNF782, ZNF783, ZNF784, ZNF785, ZNF786, ZNF787, ZNF789, ZNF79, ZNF790, ZNF790-AS1, ZNF791, ZNF793, ZNF793-AS1, ZNF799, ZNF8, ZNF8-DT, ZNF8-ERVK3-1, ZNF800, ZNF804A, ZNF804B,
ZNF805, ZNF808, ZNF81, ZNF814, ZNF821, ZNF823, ZNF827, ZNF829, ZNF830, ZNF836, ZNF837, ZNF839, ZNF839P1, ZNF84, ZNF84-DT, ZNF841, ZNF843, ZNF844, ZNF845, ZNF85, ZNF850, ZNF850-DT, ZNF860, ZNF862, ZNF865,
ZNF875, ZNF878, ZNF888, ZNF891, ZNF892, ZNF91, ZNF92, ZNF93, ZNFX1, ZNG1A, ZNG1E, ZNHIT1, ZNHIT2, ZNHIT3, ZNHIT6, ZNRD2, ZNRF1, ZNRF2, ZNRF3, ZPLD1, ZPR1, ZRANB2, ZRANB2-DT, ZRANB3, ZSCAN12,
ZSCAN16, ZSCAN18, ZSCAN2, ZSCAN20, ZSCAN21, ZSCAN22, ZSCAN23, ZSCAN25, ZSCAN26, ZSCAN29, ZSCAN30, ZSCAN31, ZSCAN32, ZSCAN5A, ZSCAN5A-AS1, ZSCAN9, ZSWIM1, ZSWIM2, ZSWIM3, ZSWIM4, ZSWIM5, ZSWIM6, ZSWIM7, ZSWIM8, ZSWIM9,
ZW10, ZWILCH, ZWINT, ZXDC, ZYG11A, ZYG11B, ZYX, ZZEF1, ZZZ3
